6-phosphofructo-2-kinase/fructose-2,6-biphosphatase complex
Mus musculus, Gene Ontology annotations

A homodimeric, bifunctional enzyme complex which catalyzes the synthesis and degradation of fructose 2,6-bisphosphate, and is required for both glycolysis and gluconeogenesis.

Identifier: GO:0043540
Parent terms: is a transferase complex, transferring phosphorus-containing groups; part of cytosol
Aspect: cellular component
Evidence codes: IBA biological aspect of ancestor; IEA electronic annotation; ISO sequence orthology; ISS sequence or structural similarity; NAS non-traceable author statement

Genes annotated directly (3):
- Pfkfb1 (6-phosphofructo-2-kinase/fructose-2,6-biphosphatase 1): part of, ISS; IBA; ISO; IEA
- Pfkfb2 (6-phosphofructo-2-kinase/fructose-2,6-biphosphatase 2): part of, NAS PMID:15581487; ISO
- Pfkfb3 (6-phosphofructo-2-kinase/fructose-2,6-biphosphatase 3): part of, ISO
